STT3A (Homo sapiens): relations recorded in curated interaction databases

STT3A interacts with ACE2 (BioGRID) [PMID 36057605]; ACLY (BioGRID) [PMID 35271311]; ACP3 (BioGRID) [PMID 28675297]; ADIPOR2 (BioGRID) [PMID 35993436]; AKAP1 (BioGRID) [PMID 34079125]; ARHGAP24 (BioGRID) [PMID 36168627]; ARMC8 (BioGRID) [PMID 29911972]; ASXL2 (BioGRID) [PMID 35271311]; AURKAIP1 (IntAct/BioGRID) [PMID 29568061]; BET1 (IntAct/BioGRID) [PMID 29568061]; BIRC3 (BioGRID) [PMID 30948266]; BRD7 (BioGRID) [PMID 30940648]; C11orf52 (BioGRID) [PMID 34079125]; CANX (IntAct/BioGRID) [PMID 29568061, 35271311]; CAV2 (IntAct/BioGRID) [PMID 31980649]; CCDC47 (BioGRID) [PMID 35271311]; CCNF (BioGRID) [PMID 36114006]; CD274 (BioGRID) [PMID 36376293]; CDC34 (BioGRID) [PMID 29564676]; CDC42 (BioGRID) [PMID 31871319]; CEP78 (BioGRID) [PMID 35271311]; CETN3 (BioGRID) [PMID 35271311]; CFTR (IntAct) [PMID 26618866, 29924966, 36012204]; CLN6 (IntAct) [PMID 30177828]; CLPP (BioGRID) [PMID 32628020].
STT3A interacts with COIL (BioGRID) [PMID 34079125]; COPS5 (BioGRID) [PMID 31950832]; COQ8A (IntAct/BioGRID) [PMID 32707033]; COX14 (IntAct/BioGRID) [PMID 29568061]; CSDE1 (IntAct/BioGRID/HPRD) [PMID 16169070]; CSNK2A2 (BioGRID) [PMID 35271311]; CTBP1 (IntAct) [PMID 31041561]; CTSS (BioGRID) [PMID 34709727]; CUL3 (BioGRID) [PMID 35563538]; DAD1 (IntAct/BioGRID) [PMID 31831667, 35271311]; DDOST (IntAct/BioGRID) [PMID 24981860, 31831667, 35271311]; DERL2 (IntAct/BioGRID) [PMID 22119785]; DNAJB12 (BioGRID) [PMID 33957083]; DOT1L (BioGRID) [PMID 35850772]; DUSP7 (BioGRID) [PMID 28675297]; E2F3 (IntAct) [PMID 22157815]; EDEM1 (BioGRID) [PMID 32423001]; EDEM3 (BioGRID) [PMID 28366632]; EGFR (BioGRID) [PMID 24797263]; EGLN3 (BioGRID) [PMID 26972000]; ELAVL1 (BioGRID) [PMID 19322201]; EMC1 (BioGRID) [PMID 27342126]; EMD (BioGRID) [PMID 34079125]; EP300 (BioGRID) [PMID 33742100]; ESR1 (BIND) [PMID 15666801].
STT3A interacts with ESR2 (BioGRID) [PMID 29509190]; EXD2 (BioGRID) [PMID 32877691]; FAF2 (BioGRID) [PMID 26389662]; FAM120C (BioGRID) [PMID 29395067]; FAM20C (BioGRID) [PMID 32149426]; FAM241A (BioGRID) [PMID 35271311]; FBXO32 (BioGRID) [PMID 33462405]; FBXO6 (BioGRID) [PMID 22268729, 32409323]; FGFR3 (IntAct/BioGRID) [PMID 35384245]; FKBP8 (BioGRID) [PMID 35271311]; FZR1 (BioGRID) [PMID 33306668]; GADD45G (HPRD) [PMID 16169070]; HAUS2 (IntAct/BioGRID) [PMID 26496610]; HJURP (IntAct) [PMID 16169070]; HNF4A (BIND) [PMID 14988562]; HNRNPL (BioGRID) [PMID 28611215]; HSCB (IntAct/BioGRID) [PMID 28380382]; HSPA1A (BioGRID) [PMID 32687490]; HSPA1B (BioGRID) [PMID 32687490]; HSPA5 (BioGRID) [PMID 33957083]; HSPA7 (BioGRID) [PMID 32687490]; HSPA8 (BioGRID) [PMID 32687490]; HSPB1 (BioGRID) [PMID 30669930]; IRAK2 (IntAct/BioGRID) [PMID 21903422]; ITM2C (IntAct/HPRD) [PMID 16169070].
STT3A interacts with KAT6A (BioGRID) [PMID 35271311]; KCTD10 (BioGRID) [PMID 31280863]; KLF16 (IntAct/BioGRID) [PMID 35140242]; KRTCAP2 (BioGRID) [PMID 22266900, 35271311]; LAMP1 (IntAct/BioGRID) [PMID 29568061]; LMBR1L (BioGRID) [PMID 31073040]; LRRC59 (BioGRID) [PMID 34079125]; LRRK2 (IntAct) [PMID 31046837]; LTK (IntAct/BioGRID) [PMID 35384245]; MAP1LC3B (BioGRID) [PMID 33545068]; MAPT (IntAct) [PMID 35063084]; MARCKS (BioGRID) [PMID 34079125]; MEN1 (BioGRID) [PMID 35850772]; METTL14 (IntAct/BioGRID) [PMID 29507755]; MLEC (BioGRID) [PMID 35271311]; NPC1 (BioGRID) [PMID 33144569]; NR2C2 (BioGRID) [PMID 30463901]; NTRK1 (BioGRID) [PMID 25921289]; NTRK3 (IntAct/BioGRID) [PMID 35384245]; NUP155 (BioGRID) [PMID 34079125]; OST4 (IntAct/BioGRID) [PMID 23606741, 31831667, 35271311]; OSTC (IntAct/BioGRID) [PMID 31831667, 35271311]; OTULIN (BioGRID) [PMID 36398858]; P2RY6 (IntAct/BioGRID) [PMID 30833792]; PARP1 (BioGRID) [PMID 34079125].
STT3A interacts with PECAM1 (IntAct) [PMID 32814053]; PGRMC1 (BioGRID) [PMID 35271311]; PHB1 (BioGRID) [PMID 27025967]; PLD4 (BioGRID) [PMID 35007762]; PLEKHA4 (BioGRID) [PMID 31091453]; PMAIP1 (BioGRID) [PMID 32913203]; POLR1E (BioGRID) [PMID 34079125]; POMK (IntAct/BioGRID) [PMID 32707033]; PRKCZ (IntAct/BioGRID) [PMID 32707033]; PRKN (BioGRID) [PMID 35256949, 35509820]; PSEN1 (IntAct/BioGRID) [PMID 25959826]; PTPN11 (IntAct) [PMID 35384245]; RAB11A (IntAct/BioGRID) [PMID 29568061]; RAB9A (IntAct/BioGRID) [PMID 29568061]; RAC1 (BioGRID) [PMID 31871319]; RAC2 (BioGRID) [PMID 31871319]; RB1CC1 (BioGRID) [PMID 34226595]; RHOA (BioGRID) [PMID 31871319]; RHOB (BioGRID) [PMID 31871319]; RHOBTB2 (BioGRID) [PMID 31871319]; RHOC (BioGRID) [PMID 31871319]; RHOD (BioGRID) [PMID 31871319]; RHOF (BioGRID) [PMID 31871319]; RHOH (BioGRID) [PMID 31871319]; RHOJ (BioGRID) [PMID 31871319].
STT3A interacts with RHOU (BioGRID) [PMID 31871319]; RHOV (BioGRID) [PMID 31871319]; RND2 (BioGRID) [PMID 31871319]; RNF4 (BioGRID) [PMID 29180619]; RPN1 (IntAct/BioGRID) [PMID 30021884, 31831667, 32788342, 34079125, 35271311]; RPN2 (IntAct/BioGRID) [PMID 31831667, 34079125, 35271311]; SARM1 (BioGRID) [PMID 21903422]; SEC61B (BioGRID) [PMID 34079125]; SEC63 (BioGRID) [PMID 33957083]; SLC15A3 (IntAct/BioGRID) [PMID 30833792]; SLC16A11 (IntAct) [PMID 28666119]; SLC2A1 (BioGRID) [PMID 24981860]; SNAI1 (BioGRID) [PMID 29331416]; SNCA (BioGRID) [PMID 36634849]; SPRTN (BioGRID) [PMID 33567341]; STING1 (IntAct/BioGRID) [PMID 21903422]; STT3B (BioGRID) [PMID 35271311]; SYNE3 (BioGRID) [PMID 34079125]; TAF1 (BIND) [PMID 12808131]; TAGLN (IntAct) [PMID 32774160]; TBC1D32 (BioGRID) [PMID 32060556]; TEK (IntAct/BioGRID) [PMID 35384245]; TFEB (IntAct/BioGRID) [PMID 26496610]; TGFBR2 (IntAct) [PMID 32814053]; TGOLN2 (IntAct/BioGRID) [PMID 29568061, 35696571].
STT3A interacts with TIA1 (BioGRID) [PMID 35271311]; TIFAB (IntAct) [PMID 32101751]; TIPARP (BioGRID) [PMID 35439318]; TIRAP (IntAct) [PMID 21903422]; TMEM106B (BioGRID) [PMID 33545068]; TMEM258 (IntAct/BioGRID) [PMID 26472760, 31831667]; TMEM41B (BioGRID) [PMID 30352685]; TMUB1 (BioGRID) [PMID 36376293]; TP53 (BIND/BioGRID) [PMID 15016801, 32807901]; TPT1 (BioGRID) [PMID 28846114]; TRIM67 (BioGRID) [PMID 36215168]; TULP3 (BioGRID) [PMID 33187986]; TYRO3 (IntAct/BioGRID) [PMID 35384245]; UNC93B1 (IntAct/BioGRID) [PMID 21903422, 30833792]; USF1 (IntAct/BioGRID) [PMID 26496610]; USP40 (BioGRID) [PMID 35605301]; VAPA (BioGRID) [PMID 34079125]; VCP (IntAct) [PMID 32814053]; VIRMA (BioGRID) [PMID 29507755]; VTCN1 (BioGRID) [PMID 32938586]; WDR5 (BioGRID) [PMID 33022573]; WFS1 (IntAct) [PMID 32814053]; WWOX (BioGRID) [PMID 30619736]; ZNF330 (BioGRID) [PMID 34079125]; ZNF598 (BioGRID) [PMID 28685749].
STT3A interacts with ZRANB1 (BioGRID) [PMID 35944360].
STT3A is in a complex with CANX (CORUM) [PMID 22016385]; DAD1 (IntAct/CORUM) [PMID 12887896, 14681455, 27085638, 31831667]; DDOST (IntAct/CORUM) [PMID 12887896, 14681455, 22016385, 27085638, 31831667]; DERL1 (CORUM) [PMID 22016385]; DERL2 (CORUM) [PMID 22016385]; MAGT1 (CORUM) [PMID 12887896]; OST4 (IntAct) [PMID 14681455, 27085638, 31831667]; OSTC (IntAct) [PMID 14681455, 27085638, 31831667]; RPN1 (IntAct/CORUM) [PMID 12887896, 14681455, 22016385, 27085638, 31831667]; RPN2 (IntAct/CORUM) [PMID 12887896, 14681455, 22016385, 27085638, 31831667]; SELENOK (CORUM) [PMID 22016385]; SELENOS (CORUM) [PMID 22016385]; TMEM258 (IntAct) [PMID 14681455, 27085638, 31831667]; VCP (CORUM) [PMID 22016385].